Organism: Xenopus tropicalis
Source: Alliance of Genome Resources disease annotations
Evidence codes: IEA electronic annotation

Associated genes (1):
- slc26a2 (solute carrier family 26 member 2): implicated via orthology, IEA based on SLC26A2 (Hsa)

Disease: multiple epiphyseal dysplasia 4
A multiple epiphyseal dysplasia that has material basis in homozygous mutation in the SLC26A2 gene on chromosome 5q32.
Identifier: DOID:0070300
Synonyms: autosomal recessive multiple epiphyseal dysplasia; EDM4; MED4; MULTIPLE EPIPHYSEAL DYSPLASIA TYPE 4; multiple epiphyseal dysplasia with bilateral patellae; multiple epiphyseal dysplasia with bilayered patellae
Parent terms: is a autosomal recessive disease; is a multiple epiphyseal dysplasia
